# NEUROG3 (neurogenin 3)

Organism: Homo sapiens
Source: ChEA3 tissue library, brain
Content: genes co-expressed with the factor in samples of this tissue

Co-expressed genes (300):
TDH, ALG1L12P, CTD-3233P19.8, RPL34P34, SETP9, BRD7P4, AC005229.7, TBC1D3G, TBC1D3H, RNF5P1, MMP27, RBAK-RBAKDN, CCDC120, LMNA, CTC-338M12.13, RP11-96J15.2, XPOTP1, RP11-377D9.1, RP11-382A20.1, LIN28A, RP11-392O18.2, AC003002.6, RP11-441M10.1, RP11-7G12.1, PBX4,
FOXO6, GHRL, RP11-44M6.3, RP11-648O15.1, TBC1D3C, DBH, GP2, AKT1S1, TBC1D3, RP11-248E9.7, MTND5P27, AC105399.2, RP11-484L7.2, SETP21, MRPS21P6, PPATP1, RP11-432F4.2, NDUFAF4P2, RP11-57C19.2, RPS2P6, CDHR1, RP11-290L7.5, FOXB1, HS6ST1P1, OR10H5,
RP11-31H5.1, OR1D4, RPL7AP69, IGKV1-39, RPL19P21, NBPF21P, RPL10, CDIPTOSP, TMEM14DP, SNRPEP6, IMPDH1P6, RP11-805F19.4, SCUBE2, ATF4P1, ATF4P2, SEC16A, RP4-612C19.1, RP11-244F12.1, GMPSP1, TARDBPP1, RPL21P54, AC024937.4, NOP53, HSPE1P8, HNRNPA3P5,
DNAJC25-GNG10, ZNHIT6, HES5, USP17L1, SPTLC1P1, AP000281.1, PMVK, MMP10, RP11-342F21.1, REPIN1, PDSS1P1, RP11-372E1.1, CICP22, CTC-425K20.1, NPM1P14, RP11-552O4.2, RPL7A, IGF2BP1, KMT5C, RPS9, FRG1KP, TMEM258, RP11-556I14.3, NRBF2P4, PRDM12,
NPM1P48, AC091492.2, FAM86C2P, HPS6, SRSF9, ZHX1-C8orf76, MTND1P22, SUMO1P4, INTS15, RPL3P12, HSPA8P8, CACNA1H, SPTLC1P4, RP4-559A3.7, MTCO3P5, IGHV3-33, RPL7AP3, SPNS3, RP4-667H12.4, ZFAND3, SMARCC1, OR1D5, ADAMTS7P4, RPL3P4, CH17-262O2.2,
AC016739.2, SYF2, YBX1P1, CCT5P1, EGR2, YWHAEP5, RNF126, GAK, RP11-473O4.1, RCN1, AHCYP7, CTD-3107M8.2, RPL37A, PITX2, HS3ST3A1, PREP, HOXA2, WNT7A, KBTBD8, RP11-70F11.2, C2CD4C, RP3-358H7.1, RPL12P37, E2F6P3, MARS2,
HOXA9, ODC1, PPIF, RPL21P122, RP11-157F20.1, TNS4, TPH1, PTMAP5, DUSP22, CDC42P2, RPL7AP58, ARMC5, PRPF19, CCDC74B, RPL35, TIMM13, CTC-550B14.1, SLC38A7, LAMTOR1, ENO1P1, LURAP1, PSTPIP2, RPL13AP7, RPS2P2, TSEN34,
ELFN1, GTPBP3, CENPH, ATP5ME, YBX1, FBL, RPL10A, RPL18AP16, HMGN1, FAM177B, RGMA, ATP5MGP3, RP11-379K17.5, COMMD4, PTRHD1, CLPP, RPS13, ADISSP, FGF19, TCF3, IRX1, DDX51, SMCR8, RPL3P8, HMGN1P11,
TMEM97, UBL5, RPL38, HSPA14, OR6S1, KRT37, PFDN2, AC090498.1, RP11-283C24.2, HNRNPM, RP11-395C3.1, PCDHB5, MZT2A, RP11-7D5.2, FXN, RPS3AP17, RPL7P47, AC000089.3, HNRNPA1P73, MRTO4, TOMM5, C1DP1, EMC6, FKBP2, FABP5,
AC011233.2, LOC401913, RAD9A, CCDC88C, RPL36AP13, AC004386.4, CYYR1, PTGDR2, ANP32B, THEM6, STK24, RP11-84O12.2, HNRNPA1P36, FAM234A, CDC34, AC010970.2, AL135791.1, AC005822.1, RPL13P12, AC005522.6, CISD3, VGF, AFG3L1P, EEF1AKMT1, MRPL52,
RP1-20N18.10, RP11-507F16.1, PPDPF, SLC10A3, RANBP1, HMGN3, POLR3K, OR5BD1P, HOXA6, HMGN1P33, NKAIN4, GFRA3, GATA5, PNRC2P1, STPG4, POU5F1, KRTAP9-6, OSTCP6, NLE1, RP11-95P2.4, RPS6, PRMT1, NCCRP1, CRABP2, YBX2,
ADGRF1, TBC1D16, SNRPFP4, MED24, PDCD1, PRAMEF9, HOXB4, RP11-78F17.3, DEK, RPL23, IRX3, RP11-8L8.1, RPL17, MMAB, RP11-349G13.2, CLSPN, FAM181B, SMO, RP3-522P13.1, CTB-31N19.4, CAPN14, SIRT6, NAT14, CENPUP1, TMEM42
